# Macular exudate

Organism: Homo sapiens
Source: Human Phenotype Ontology gene annotations

Yellow-white intraretinal deposits in the macula typically associated with damaged inner blood-retina barrier and exudation of serous fluid and lipids from the retinal microvasculature.

Genes with this phenotype in their diseases (6):
- NDP (norrin cystine knot growth factor NDP): Familial exudative vitreoretinopathy (ORPHA:891, occasional)
- LRP5 (LDL receptor related protein 5): Familial exudative vitreoretinopathy (ORPHA:891, occasional)
- CTNNB1 (catenin beta 1): Familial exudative vitreoretinopathy (ORPHA:891, occasional)
- ZNF408 (zinc finger protein 408): Familial exudative vitreoretinopathy (ORPHA:891, occasional)
- TSPAN12 (tetraspanin 12): Familial exudative vitreoretinopathy (ORPHA:891, occasional)
- FZD4 (frizzled class receptor 4): Familial exudative vitreoretinopathy (ORPHA:891, occasional)

Identifier: HP:0030496
Synonyms: Macular exudates; Macular exudation
Parent terms: is a Abnormal macular vasculature morphology
